negative regulation of dendrite morphogenesis
Canis lupus familiaris, Gene Ontology annotations

Any process that stops, prevents, or reduces the frequency, rate or extent of dendrite morphogenesis.

Identifier: GO:0050774
Synonyms: down regulation of dendrite morphogenesis; down-regulation of dendrite morphogenesis; downregulation of dendrite morphogenesis
Parent terms: is a negative regulation of cell projection organization; is a regulation of dendrite morphogenesis; is a negative regulation of neurogenesis
Regulates: negatively regulates dendrite morphogenesis
Aspect: biological process
Evidence codes: IEA electronic annotation; ISS sequence or structural similarity

Genes annotated directly (2):
- DPYSL5 (dihydropyrimidinase like 5): involved in, IEA
- RAPGEF2 (Rap guanine nucleotide exchange factor 2): involved in, ISS
